Organism: Homo sapiens
Source: ChEA3 tissue library, breast
Content: genes co-expressed with the factor in samples of this tissue

Co-expressed genes (300):
PELI1, ETS2, SLED1, MXD1, IL1RN, OR2B11, TREM1, AC008984.7, NLRP3, C5AR1, MTND5P32, PLIN2, AC006946.12, RP11-571F15.2, FPR1, P2RY13, MTND3P12, CEACAM4, BCL2A1, NDEL1, MTCO3P23, RP11-925D8.3, IRAK3, RP1-229K20.5, CLEC6A,
S100A12, ZFP36, KLF11, PNRC1, RP11-753B7.2, C3AR1, CSGALNACT2, PPP1R15A, CLEC4D, AQP9, ITPRIP, CREB5, CD1D, AC018755.18, GEM, CTSS, NAMPT, ADGRG3, CCL3, PTGER2, LILRB3, RPL7P32, EIF4EP1, PROK2, KLF10,
CCL3L3, GLT1D1, NFKBIZ, FGR, CCNG1P1, THEMIS2, PLAUR, IFNGR1, CCL4L2, KLF6, LILRB2, LYZ, LIPN, HCAR3, RNASE2, ICAM1, PTPRE, DENND5A, CTD-2370N5.3, SIRPB1, MMP8, TNF, FCN1, MPEG1, PGLYRP1,
MAFB, CXCL2, RNF19B, RPL23AP1, AC005077.8, VNN2, FUT4, RBMS1P1, RP11-8H2.1, CCL4, CXCR4, OSCAR, KLF4, SLC15A4, PILRA, DNAJC19P5, LATS2, TLR2, ARG1, RP11-272L13.4, CD83, LHFPL2, AIF1, OTUD1, IL1R2,
CHSY1, OSMR, PSMD8P1, C9orf72, GCNT1P3, ITGB1P1, CLMP, SLC2A3, TRIB1, RNASE6, SERTAD2, KLHL15, MEX3C, ZBTB21, HLX, FOSL2, ELL2, ACP3, CTSL, CTD-2381F24.1, DNAJB4, PHC2, LILRA1, KLF3, ADAM17,
BACH1, RP11-254B13.4, KLF9, CEBPD, ADM, DDIT4, SELE, SRPX, CFP, CRISPLD2, EVI2B, KLHL2, TNFRSF1A, CH17-296N19.1, TNFAIP3, CYBB, SRGN, HSPA5, CD93, SLC10A5P1, WTAP, IL1R1, CD300LB, STX11, RP1-229K20.8,
LMO2, MEDAG, LRRC25, SPART, RNF149, VSIG4, ZFP92, IFNGR2, TSHZ3, STK17B, ERP44, ABC7-481722F1.1, SGK1, CLEC4E, CCR1, CDADC1, GLIPR2, NCK1, RP11-668G10.2, NAMPTP1, BCL6, SLC39A14, CD55, TIPARP, PPP1R18,
HIF1A, GAS1, SAMSN1, NCF2, MTND5P2, KDM6B, ACVR1, MCL1, C19orf38, RLF, CD163, NFKB1, PPP2R2A, TPST1, EDNRB, IL6, AHR, RASSF2, ATF3, B4GALT1, STX12, CTSB, CEBPB, GABARAPL1, CLEC4A,
FOXJ2, RGCC, RRAGC, SAT1, TYROBP, RGS2, RP11-456P18.2, ARHGAP24, SLA, PIGA, RP11-718L23.1, SH3PXD2B, SIRPD, DYRK3, MYADM, GADD45B, HERPUD1, RFLNB, HIVEP2, RP1-224A6.8, NRBF2, ARSB, ADAMTS4, RIPK2, TREML5P,
NFE2L2, SERINC1, C11orf96, ANXA1, RFX8, PID1, ARFGAP3, MTF1, MAPK7, ABL1, DUSP1, MAP3K8, SLC7A7, F5, EMP1, NNMT, NCF1C, LAMP2, HGF, THBD, NID1, TLE4, SIGLEC14, SLC46A2, HEXB,
PPTC7, FPR2, PDIA5, CD302, RP11-343H5.4, PPP2CB, SNRK, RPL9P33, CPVL, UHRF2, ZFP36L2, BTG3, C1orf162, KCTD9P1, TLR8, BMX, LAMC1, PRDM1, IGF2R, KIRREL1, CNRIP1, SLC8A1, STEAP1, LAPTM5, TMEM39A,
RP11-792A8.3, MME, RPL18P10, SIRPA, TP53BP2, LRRK2, GPR84, FOXO1, SAT2, JAZF1, PRMT2IP, UBE2R2, FBXO11, RAPGEF2, OR52L2P, NCF1B, PATL1, FTH1, SEC14L1, PDGFRA, TNFSF12-TNFSF13, PDE4B, KCTD9, TAGAP, RP11-392O18.2

Transcription factor: NFIL3 (nuclear factor, interleukin 3 regulated)
